Organism: Saccharomyces cerevisiae S288C
Source: Gene Ontology annotations
Aspect: molecular function
Evidence codes: IBA biological aspect of ancestor; IDA direct assay; IEA electronic annotation; RCA reviewed computational analysis

Genes annotated directly (2):
- BIO3 (adenosylmethionine-8-amino-7-oxononanoate transaminase): enables, IBA
- BIO4: enables, IDA PMID:10333520; IEA; IBA; RCA (part of biotin biosynthetic process; occurs in cytosol; has input carbon dioxide; has input ATP(4-); has input 7,8-diaminononanoate cation)

GO term: dethiobiotin synthase activity
Catalysis of the reaction: 7,8-diaminononanoate + ATP + CO2 = ADP + dethiobiotin + 4 H+ + phosphate.
Identifier: GO:0004141
Parent terms: is a cyclo-ligase activity
